# COACH syndrome

Organism: Homo sapiens
Source: DisGeNET, curated associations
Class: Disease or Syndrome

Associated genes (4):
- TMEM67 (transmembrane protein 67): score 0.74; CTD, GENOMICS_ENGLAND, ORPHANET, UNIPROT; 11 papers
- RPGRIP1L (RPGRIP1 like): score 0.71; CTD, GENOMICS_ENGLAND, ORPHANET, UNIPROT; 3 papers
- CC2D2A (coiled-coil and C2 domain containing 2A): score 0.71; CTD, GENOMICS_ENGLAND, ORPHANET, UNIPROT; 5 papers
- INPP5E (inositol polyphosphate-5-phosphatase E): score 0.30; ORPHANET; 1 papers

UMLS: C1857662
